Organism: Gallus gallus
Source: Gene Ontology annotations
Aspect: biological process
Evidence codes: IBA biological aspect of ancestor; IEA electronic annotation

Genes annotated directly (1):
- S100A14 (S100 calcium binding protein A14): involved in, IBA

Genes annotated directly: involved in, IEA (7):
- ANO6 (anoctamin 6)
- CCR2 (C-C motif chemokine receptor 2)
- CCR5 (C-C motif chemokine receptor 5)
- CREB3L4 (cAMP responsive element binding protein 3 like 4)
- LGMN (legumain)
- MOSPD2 (motile sperm domain containing 2)
- PLA2G7 (phospholipase A2 group VII)

GO term: positive regulation of monocyte chemotaxis
Any process that increases the frequency, rate, or extent of monocyte chemotaxis.
Identifier: GO:0090026
Parent terms: is a positive regulation of leukocyte chemotaxis; is a positive regulation of mononuclear cell migration; is a regulation of monocyte chemotaxis
Regulates: positively regulates monocyte chemotaxis
